Gene set: nonribosomal peptide biosynthetic process
Species: Homo sapiens
Database: Harmonizome dataset GO Biological Process Annotations 2025
Description: The biosynthetic process in which peptide bond formation occurs in the absence of the translational machinery. Examples include the synthesis of antibiotic peptides, and glutathione. (Gene Ontology, GO_0019184)
Link: http://amigo.geneontology.org/amigo/term/GO:0019184
Set type: biological process
Association: gene-biological process associations from curated gene annotations
Measurement: association by literature curation

Genes (8):
BDH2, CHAC1, CHAC2, GCLC, GCLM, GGT1, HAGH, MGST2
